Distal lower limb amyotrophy
Homo sapiens, DisGeNET, all sources

UMLS: C1836451
Class: Disease or Syndrome

Score 0.1 to 0.3 (29):
- CAPN1 (calpain 1)
- CYP27A1 (cytochrome P450 family 27 subfamily A member 1)
- DYNC1H1 (dynein cytoplasmic 1 heavy chain 1)
- FLNC (filamin C)
- GJB1 (gap junction protein beta 1)
- HINT1 (histidine triad nucleotide binding protein 1)
- HSPB1 (heat shock protein family B (small) member 1)
- KIF5A (kinesin family member 5A)
- LMNA (lamin A/C)
- MAG (myelin associated glycoprotein)
- ATXN3 (ataxin 3)
- MPV17 (mitochondrial inner membrane protein MPV17)
- MPZ (myelin protein zero)
- MT-TE (mitochondrially encoded tRNA glutamic acid)
- PDK3 (pyruvate dehydrogenase kinase 3)
- TPM3 (tropomyosin 3)
- KDM5C (lysine demethylase 5C)
- CUL4B (cullin 4B)
- TCAP (titin-cap)
- MFN2 (mitofusin 2)
- TFG (trafficking from ER to golgi regulator)
- BICD2 (BICD cargo adaptor 2)
- FLRT1 (fibronectin leucine rich transmembrane protein 1)
- ATL1 (atlastin GTPase 1)
- INF2 (inverted formin 2)
- KLC2 (kinesin light chain 2)
- FGD4 (FYVE, RhoGEF and PH domain containing 4)
- ADSS1 (adenylosuccinate synthase 1)
- CPT1C (carnitine palmitoyltransferase 1C)
